Organism: Homo sapiens
Source: HGNC gene groups

Members (14):
SLC7A8, SLC7A5, SLC7A15P, SLC7A7, SLC7A1, SLC7A13, SLC7A3, SLC7A2, SLC7A6, SLC7A10, SLC7A4, SLC7A11, SLC7A14, SLC7A9

Gene group: Solute carrier family 7 (SLC7)
References: PMID:23506863.
Identifier: HGNC group 2160
Parent terms: subgroup of Solute carrier families (SLC)
